Zfp219 (zinc finger protein 219)
Mus musculus, RegNetwork

Targets (8):
- Nfe2 (nuclear factor, erythroid derived 2)
- Pou5f1 (POU domain, class 5, transcription factor 1)
- Zfp219 (zinc finger protein 219)
- Ncoa3 (nuclear receptor coactivator 3)
- Sall4 (spalt like transcription factor 4)
- Sufu (SUFU negative regulator of hedgehog signaling)
- H2ac13 (H2A clustered histone 13)
- Pias1 (protein inhibitor of activated STAT 1)
